Cell type: Connective tissue, Pituitary glands
Species: Mus musculus
Database: singleCellBase
Papers: Single-Cell RNA Sequencing Reveals Novel Markers of Male Pituitary Stem Cells and Hormone-Producing Cell Types
Tissue: Pituitary glands

Markers, PMID 30335147 (1):
Col1a1
